Organism: Homo sapiens
Source: Rat Genome Database disease ontology annotations
Evidence codes: EXP inferred from experiment; IAGP association of genotype and phenotype; IMP mutant phenotype

Genes annotated directly (2):
- NF1 (neurofibromin 1): IAGP from ClinVar PMID:10712197; IAGP from ClinVar PMID:25741868; IMP PMID:17335073
- AXL (AXL receptor tyrosine kinase): EXP from CTD PMID:25551830

Disease: plexiform neurofibroma
A type of neurofibroma manifesting as a diffuse overgrowth of subcutaneous tissue, usually involving the face, scalp, neck, and chest but occasionally occurring in the abdomen or pelvis. The tumors tend to progress, and may extend along nerve roots to eventually involve the spinal roots and spinal cord. This process is almost always a manifestation of NEUROFIBROMATOSIS 1. (From Adams et al., Principles of Neurology, 6th ed, p1016; J Pediatr 1997 Nov;131(5):678-82)
Identifier: DOID:5151
Synonyms: Elephantiasis Neuromatosis; Pachydermatocele; Plexiform Neurofibromas; Plexiform Neuroma; Plexiform Neuromas; Tumor Royale
Parent terms: is a neurofibroma
